# Hydronephrosis MP:0000519

Organism: Mus musculus
Source: Enrichr library MGI Mammalian Phenotype Level 4 2024
Set type: genes associated with a phenotype
Resource: http://www.informatics.jax.org/

Genes (99):
Gne, Foxc1, Xylt2, Zbtb14, Fstl1, Lifr, Pdgfra, Dym, Id2, Hivep3, Slc12a1, Dlg1, Mocos, Dcn, Dis3l2, Wls, Cxcr4, REN, Dnm2, Nfia, Pigv, Lrp2, Lrrc8a, Dock1, Crim1,
Slit2, Ret, Slc41a3, Vamp8, Cldn4, Gen1, Bmp5, Tgfb2, Clcnka, Nedd4l, Fryl, Bsnd, Ephb4, Pja2, INS, Cntrl, Htr3a, Dvl3, Timp3, Aga, Mapk7, Gldc, Hspa4l, Ndst1, Dact1,
Met, Uox, Clec4n, Psap, Porcn, Avpr2, Chrm3, Lgmn, Bmp4, Umod, Atp6v0a4, Chrna3, Slc7a9, Tshz3, Kcnj1, Pax2, Kctd13, Sgsh, Hoxa13, Clmp, Upk3a, Dnah5, Aqp2, Lzts2, Dnah11,
Lamc1, Agtr2, Gata2, Adamts1, Robo1, Impa2, Bmpr2, Slc3a1, Agt, Slc2a9, Ace, Scarb2, Upk2, Ccdc39, Myh11, Faim2, Foxd2, Sptb, Sestd1, Gpc3, Wwtr1, Aprt, Neu1, ZNG1A
